microRNA set: RASSF9
Species: Homo sapiens
Database: miEAA, miRTarBase mature

microRNAs (87):
hsa-miR-125b-2-3p, hsa-miR-1273h-5p, hsa-miR-1283, hsa-miR-1292-3p, hsa-miR-149-3p, hsa-miR-1827, hsa-miR-187-5p, hsa-miR-24-3p, hsa-miR-26b-5p, hsa-miR-30b-3p, hsa-miR-30c-1-3p, hsa-miR-30c-2-3p, hsa-miR-3122, hsa-miR-3165, hsa-miR-340-3p, hsa-miR-363-5p, hsa-miR-3664-3p, hsa-miR-3672, hsa-miR-3689a-3p, hsa-miR-3689b-3p, hsa-miR-3689c, hsa-miR-383-3p, hsa-miR-3913-5p, hsa-miR-3929, hsa-miR-4252,
hsa-miR-4282, hsa-miR-4284, hsa-miR-4433a-3p, hsa-miR-4457, hsa-miR-4478, hsa-miR-4486, hsa-miR-450a-1-3p, hsa-miR-4649-3p, hsa-miR-4649-5p, hsa-miR-4695-5p, hsa-miR-4728-5p, hsa-miR-4768-3p, hsa-miR-4786-3p, hsa-miR-4793-3p, hsa-miR-4797-5p, hsa-miR-483-5p, hsa-miR-485-5p, hsa-miR-508-5p, hsa-miR-510-5p, hsa-miR-512-5p, hsa-miR-513b-5p, hsa-miR-513c-5p, hsa-miR-514b-5p, hsa-miR-520f-5p, hsa-miR-5586-3p,
hsa-miR-561-5p, hsa-miR-564, hsa-miR-6512-3p, hsa-miR-6513-5p, hsa-miR-661, hsa-miR-665, hsa-miR-6720-5p, hsa-miR-6729-5p, hsa-miR-6745, hsa-miR-6779-5p, hsa-miR-6780a-5p, hsa-miR-6785-5p, hsa-miR-6788-5p, hsa-miR-6799-5p, hsa-miR-6808-5p, hsa-miR-6827-3p, hsa-miR-6830-5p, hsa-miR-6849-3p, hsa-miR-6864-3p, hsa-miR-6883-5p, hsa-miR-6884-5p, hsa-miR-6893-5p, hsa-miR-7106-5p, hsa-miR-7112-5p, hsa-miR-7160-5p,
hsa-miR-759, hsa-miR-766-3p, hsa-miR-7703, hsa-miR-7843-3p, hsa-miR-7977, hsa-miR-8485, hsa-miR-873-3p, hsa-miR-873-5p, hsa-miR-887-5p, hsa-miR-939-3p, hsa-miR-940, hsa-miR-98-5p
